# Nicotine withdrawal

Organism: Homo sapiens
Source: Enrichr library DisGeNET
Set type: genes associated with a disease
Resource: https://www.disgenet.org

Genes (11):
CRH, OPRM1, CAMK4, DRD4, CCK, GALR1, CRHBP, FKBP5, GAL, DRD2, AKR1B10
